Organism: Schizosaccharomyces pombe
Source: PomBase single-locus phenotype annotations

Genes whose perturbation gives this phenotype (1):
- mto1 (gamma tubulin complex linker Mto1): mto1delta (deletion, microscopy) PMID:15772152

Phenotype: transiently misoriented mitotic spindle
A physical cellular phenotype observed in the vegetative growth phase of the life cycle in which the mitotic spindle is assembled in an incorrect orientation. Spindle orientation is later corrected so that the spindle is parallel to the long axis of the cell.
Identifier: FYPO:0004723
Synonyms: transient abnormal mitotic spindle orientation; transient mitotic spindle misorientation; transiently misoriented mitotic spindle during vegetative growth; transiently misoriented spindle during mitotic cell cycle
Parent terms: is a misoriented mitotic spindle
